Organism: Sus scrofa
Source: Gene Ontology annotations
Aspect: molecular function
Evidence codes: IBA biological aspect of ancestor; IEA electronic annotation

Genes annotated directly (1):
- NNT: enables, IEA; IBA

GO term: proton-translocating NAD(P)+ transhydrogenase activity
Catalysis of the reaction: H+(in) + NAD+ + NADPH = H+(out) + NADH + NADP+.
Identifier: GO:0008750
Parent terms: is a proton transmembrane transporter activity; is a oxidoreduction-driven active transmembrane transporter activity; is a active monoatomic ion transmembrane transporter activity
